Organism: Danio rerio
Source: Alliance of Genome Resources disease annotations
Further genes annotated only to more specific terms: 424
Evidence codes: IEA electronic annotation

Associated genes (231):
- apobb.1: implicated via orthology, IEA based on APOB (Hsa)
- agtr1b: implicated via orthology, IEA based on AGTR1 (Hsa)
- cyba (cytochrome b-245 alpha chain): implicated via orthology, IEA based on CYBA (Hsa)
- ldlrb: implicated via orthology, IEA based on LDLR (Hsa)
- dre-mir-21-2: marker via orthology, IEA based on MIR21 (Hsa)
- xrcc3 (X-ray repair complementing 3): implicated via orthology, IEA based on XRCC3 (Hsa)
- kalrna: implicated via orthology, IEA based on KALRN (Hsa)
- tnni2a.3: marker via orthology, IEA based on TNNI3 (Hsa)
- arhgap31 (Rho GTPase activating protein 31): implicated via orthology, IEA based on ARHGAP31 (Hsa)
- pparg: marker via orthology, IEA based on PPARG (Hsa)
- apom: implicated via orthology, IEA based on APOM (Hsa)
- sod3a: implicated via orthology, IEA based on SOD3 (Hsa)
- f7: marker via orthology, IEA based on F7 (Hsa)
- zgc:113828: marker via orthology, IEA based on SERPINA1 (Hsa)
- hgfa: marker via orthology, IEA based on HGF (Hsa)
- si:cabz01093077.1: marker via orthology, IEA based on CCR1 (Hsa)
- hnrpkl: implicated via orthology, IEA based on HNRNPK (Hsa)
- dab2ipb (DAB2 interacting protein b): implicated via orthology, IEA based on DAB2IP (Hsa)
- hmox1a: implicated via orthology, IEA based on HMOX1 (Hsa)
- hp: marker via orthology, IEA based on HP (Hsa)
- hes6: marker via orthology, IEA based on HES6 (Hsa)
- abca1b: implicated via orthology, IEA based on ABCA1 (Hsa)
- hgfb: marker via orthology, IEA based on HGF (Hsa)
- vtnb: marker via orthology, IEA based on VTN (Hsa)
- roraa (RAR-related orphan receptor A, paralog a): marker via orthology, IEA based on RORA (Hsa)
- kif6: implicated via orthology, IEA based on KIF6 (Hsa)
- mhc1zba: implicated via orthology, IEA based on HFE (Hsa)
- cubn: implicated via orthology, IEA based on CUBN (Hsa)
- xrcc1: implicated via orthology, IEA based on XRCC1 (Hsa)
- cdh5: marker via orthology, IEA based on CDH5 (Hsa)
- adipoqa: implicated via orthology, IEA based on ADIPOQ (Hsa) | marker via orthology, IEA based on ADIPOQ (Hsa)
- kl: implicated via orthology, IEA based on KL (Hsa)
- abca1a: implicated via orthology, IEA based on ABCA1 (Hsa)
- mmp30: implicated via orthology, IEA based on MMP12 (Hsa); IEA based on MMP3 (Hsa)
- ephx2: implicated via orthology, IEA based on EPHX2 (Hsa)
- tnfa: implicated via orthology, IEA based on LTA (Hsa), TNF (Hsa)
- brinp3a.1: implicated via orthology, IEA based on BRINP3 (Hsa)
- alox5ap: implicated via orthology, IEA based on ALOX5AP (Hsa)
- crp6: marker via orthology, IEA based on CRP (Hsa)
- vdra: implicated via orthology, IEA based on VDR (Hsa)
- pth1a (parathyroid hormone 1a): marker via orthology, IEA based on PTH (Hsa)
- pla2g7: implicated via orthology, IEA based on PLA2G7 (Hsa) | marker via orthology, IEA based on PLA2G7 (Hsa)
- mylka: implicated via orthology, IEA based on MYLK (Hsa)
- soat2: implicated via orthology, IEA based on SOAT2 (Hsa)
- gstt1b: implicated via orthology, IEA based on GSTT1 (Hsa)
- thbd: marker via orthology, IEA based on THBD (Hsa)
- sod1: marker via orthology, IEA based on SOD1 (Hsa)
- hsd11b1la: marker via orthology, IEA based on HSD11B1 (Hsa)
- lipg (lipase G, endothelial type): implicated via orthology, IEA based on LIPG (Hsa)
- apoa4b.1: implicated via orthology, IEA based on APOA5 (Hsa)
- mir499a: implicated via orthology, IEA based on MIR499A (Hsa)
- crp4: marker via orthology, IEA based on CRP (Hsa)
- acp1: implicated via orthology, IEA based on ACP1 (Hsa)
- adrb3b: implicated via orthology, IEA based on ADRB3 (Hsa)
- parlb: implicated via orthology, IEA based on PARL (Hsa)
- vegfab: marker via orthology, IEA based on VEGFA (Hsa)
- lta: implicated via orthology, IEA based on LTA (Hsa)
- itga2.2: implicated via orthology, IEA based on ITGA2 (Hsa)
- phactr1: implicated via orthology, IEA based on PHACTR1 (Hsa)
- lpla: implicated via orthology, IEA based on LPL (Hsa)
- nr1h3: marker via orthology, IEA based on NR1H3 (Hsa)
- pparaa: implicated via orthology, IEA based on PPARA (Hsa)
- srebf2: marker via orthology, IEA based on SREBF2 (Hsa)
- wrn: implicated via orthology, IEA based on WRN (Hsa)
- apoea: implicated via orthology, IEA based on APOE (Hsa); IEA based on APOE (Hsa), Apoe (Rno)
- itga2.3: implicated via orthology, IEA based on ITGA2 (Hsa)
- ngfa: marker via orthology, IEA based on NGF (Hsa)
- serpine1: implicated via orthology, IEA based on SERPINE1 (Hsa)
- mmp9: marker via orthology, IEA based on Mmp9 (Rno) | implicated via orthology, IEA based on MMP9 (Hsa)
- gstt1a: implicated via orthology, IEA based on GSTT1 (Hsa)
- ccr2: implicated via orthology, IEA based on CCR2 (Hsa)
- crp7: marker via orthology, IEA based on CRP (Hsa)
- ldlra: implicated via orthology, IEA based on LDLR (Hsa)
- nos2a: implicated via orthology, IEA based on NOS2 (Hsa) | marker via orthology, IEA based on NOS2 (Hsa)
- cbsb: implicated via orthology, IEA based on CBS (Hsa)
- cbsa: implicated via orthology, IEA based on CBS (Hsa)
- rbp4: marker via orthology, IEA based on RBP4 (Hsa) | implicated via orthology, IEA based on RBP4 (Hsa)
- apobb.2: implicated via orthology, IEA based on APOB (Hsa)
- spp1: marker via orthology, IEA based on SPP1 (Hsa)
- mir126a (microRNA 126a): marker via orthology, IEA based on MIR126 (Hsa)
- dab2ipa: implicated via orthology, IEA based on DAB2IP (Hsa)
- tnni2b.1: marker via orthology, IEA based on TNNI3 (Hsa)
- tll1 (tolloid-like 1): implicated via orthology, IEA based on TLL1 (Hsa)
- mhc1uma: implicated via orthology, IEA based on HFE (Hsa)
- abcc6b.1: implicated via orthology, IEA based on ABCC6 (Hsa)
- f7i: marker via orthology, IEA based on F7 (Hsa)
- parla: implicated via orthology, IEA based on PARL (Hsa)
- mir196a-1: implicated via orthology, IEA based on MIR196A2 (Hsa)
- adrb3a: implicated via orthology, IEA based on ADRB3 (Hsa)
- gstm.2: implicated via orthology, IEA based on GSTM1 (Hsa)
- fabp2: implicated via orthology, IEA based on FABP2 (Hsa)
- apoa1b: marker via orthology, IEA based on APOA1 (Hsa)
- mhc1zda: implicated via orthology, IEA based on HFE (Hsa)
- tp53 (tumor protein p53): implicated via orthology, IEA based on TP53 (Hsa)
- si:ch211-226m16.2: marker via orthology, IEA based on CHI3L1 (Hsa)
- mhc1zfa: implicated via orthology, IEA based on HFE (Hsa)
- esr2a: implicated via orthology, IEA based on ESR2 (Hsa)
- ngfb: marker via orthology, IEA based on NGF (Hsa)
- ercc2: implicated via orthology, IEA based on ERCC2 (Hsa)
- tnni2b.2: marker via orthology, IEA based on TNNI3 (Hsa)
- pappaa: marker via orthology, IEA based on PAPPA (Hsa)
- hmox1b: implicated via orthology, IEA based on HMOX1 (Hsa)
- ccr11.1: implicated via orthology, IEA based on CCR2 (Hsa) | marker via orthology, IEA based on CCR1 (Hsa), Ccr5 (Rno)
- ccl38.1: marker via orthology, IEA based on CCL2 (Hsa), Ccl2 (Rno)
- il1b: marker via orthology, IEA based on IL1B (Hsa)
- gsr: marker via orthology, IEA based on GSR (Hsa)
- vegfaa: marker via orthology, IEA based on VEGFA (Hsa)
- mylkb: implicated via orthology, IEA based on MYLK (Hsa)
- nampt4.1: marker via orthology, IEA based on NAMPT (Hsa)
- fto: implicated via orthology, IEA based on FTO (Hsa)
- ccl35.2: marker via orthology, IEA based on Ccl2 (Rno)
- zgc:64002: marker via orthology, IEA based on NNMT (Hsa)
- nppa: implicated via orthology, IEA based on NPPA (Hsa)
- tnni2a.4: marker via orthology, IEA based on TNNI3 (Hsa)
- lipca: implicated via orthology, IEA based on LIPC (Hsa)
- map3k7: marker via orthology, IEA based on MAP3K7 (Hsa)
- ngfra: marker via orthology, IEA based on NGFR (Hsa)
- aph1b: implicated via orthology, IEA based on APH1B (Hsa)
- kcnj8: implicated via orthology, IEA based on Kcnj8 (Mmu)
- gstm.1: implicated via orthology, IEA based on GSTM1 (Hsa)
- srebf1 (sterol regulatory element binding transcription factor 1): implicated via orthology, IEA based on SREBF1 (Hsa) | marker via orthology, IEA based on SREBF1 (Hsa)
- hmgcra: implicated via orthology, IEA based on HMGCR (Hsa)
- ptpn1: implicated via orthology, IEA based on PTPN1 (Hsa)
- sod3b: implicated via orthology, IEA based on SOD3 (Hsa)
- dre-mir-21-1: marker via orthology, IEA based on MIR21 (Hsa)
- tnfrsf11b: marker via orthology, IEA based on TNFRSF11B (Hsa)
- ercc5: marker via orthology, IEA based on ERCC5 (Hsa)
- serpina1l (serine (or cysteine) proteinase inhibitor, clade A (alpha-1 antiproteinase, antitrypsin), member 1, like): marker via orthology, IEA based on SERPINA1 (Hsa)
- ampd1: implicated via orthology, IEA based on AMPD1 (Hsa)
- apoa4a: implicated via orthology, IEA based on APOA5 (Hsa)
- loxa (lysyl oxidase a): implicated via orthology, IEA based on Lox (Rno)
- cpe: implicated via orthology, IEA based on CPE (Hsa)
- tnfrsf1a: marker via orthology, IEA based on TNFRSF1A (Hsa)
- esr2b: implicated via orthology, IEA based on ESR2 (Hsa)
- il15 (interleukin 15): marker via orthology, IEA based on IL15 (Hsa)
- serpinf2a (serpin peptidase inhibitor, clade F (alpha-2 antiplasmin, pigment epithelium derived factor), member 2a): marker via orthology, IEA based on SERPINF2 (Hsa)
- lepr: implicated via orthology, IEA based on LEPR (Hsa)
- fgf2: marker via orthology, IEA based on FGF2 (Hsa)
- nampt2: marker via orthology, IEA based on NAMPT (Hsa)
- ttn.1: marker via orthology, IEA based on TTN (Hsa)
- cyp2r1: implicated via orthology, IEA based on CYP2R1 (Hsa)
- pecam1b: implicated via orthology, IEA based on PECAM1 (Hsa)
- gpx3 (glutathione peroxidase 3): marker via orthology, IEA based on GPX3 (Hsa)
- il6: marker via orthology, IEA based on IL6 (Hsa)
- cd40lg: marker via orthology, IEA based on CD40LG (Hsa), Cd40lg (Rno) | implicated via orthology, IEA based on CD40LG (Hsa)
- nampt3.1: marker via orthology, IEA based on NAMPT (Hsa)
- f3a: marker via orthology, IEA based on F3 (Rno)
- ace: implicated via orthology, IEA based on ACE (Hsa)
- pdgfd: implicated via orthology, IEA based on PDGFD (Hsa)
- f2 (coagulation factor II, thrombin): implicated via orthology, IEA based on F2 (Hsa)
- apoba: implicated via orthology, IEA based on APOB (Hsa)
- apoeb (apolipoprotein Eb): implicated via orthology, IEA based on APOE (Hsa), Apoe (Rno); IEA based on APOE (Hsa)
- nampt3.2: marker via orthology, IEA based on NAMPT (Hsa)
- hnrnpk: implicated via orthology, IEA based on HNRNPK (Hsa)
- agtr1a: implicated via orthology, IEA based on AGTR1 (Hsa)
- clcn6: implicated via orthology, IEA based on CLCN6 (Hsa)
- pon2: implicated via orthology, IEA based on PON2 (Hsa)
- tcf21: implicated via orthology, IEA based on TCF21 (Hsa)
- nr3c1: implicated via orthology, IEA based on NR3C1 (Hsa)
- gpx1b: marker via orthology, IEA based on GPX1 (Hsa)
- lrp8: implicated via orthology, IEA based on LRP8 (Hsa)
- vtna: marker via orthology, IEA based on VTN (Hsa)
- mhc1uba: implicated via orthology, IEA based on HFE (Hsa)
- vdrb: implicated via orthology, IEA based on VDR (Hsa)
- apoa1a: marker via orthology, IEA based on APOA1 (Hsa)
- viml: marker via orthology, IEA based on VIM (Hsa)
- hnf1a: implicated via orthology, IEA based on HNF1A (Hsa)
- ptprdb: implicated via orthology, IEA based on PTPRD (Hsa)
- kalrnb: implicated via orthology, IEA based on KALRN (Hsa)
- apcs: marker via orthology, IEA based on CRP (Hsa)
- hmgcrb: implicated via orthology, IEA based on HMGCR (Hsa)
- ccl38.6: marker via orthology, IEA based on CCL2 (Hsa), Ccl2 (Rno)
- cst3: marker via orthology, IEA based on CST3 (Hsa)
- pth1b: marker via orthology, IEA based on PTH (Hsa)
- apoa4b.2: implicated via orthology, IEA based on APOA5 (Hsa)
- il10 (interleukin 10): marker via orthology, IEA based on IL10 (Hsa) | implicated via orthology, IEA based on IL10 (Hsa)
- pecam1a: implicated via orthology, IEA based on PECAM1 (Hsa)
- crp5: marker via orthology, IEA based on CRP (Hsa)
- eng: marker via orthology, IEA based on ENG (Hsa)
- agxt2 (alanine--glyoxylate aminotransferase 2): implicated via orthology, IEA based on AGXT2 (Hsa)
- tlr4ba: implicated via orthology, IEA based on TLR4 (Hsa)
- mhc1zea: implicated via orthology, IEA based on HFE (Hsa)
- mir223: marker via orthology, IEA based on MIR223 (Hsa)
- acat2: implicated via orthology, IEA based on ACAT2 (Hsa)
- brinp3a.2: implicated via orthology, IEA based on BRINP3 (Hsa)
- ptprda: implicated via orthology, IEA based on PTPRD (Hsa)
- mhc1zca: implicated via orthology, IEA based on HFE (Hsa)
- ngfrb: marker via orthology, IEA based on NGFR (Hsa)
- tnfb: implicated via orthology, IEA based on LTA (Hsa), TNF (Hsa)
- esr1: implicated via orthology, IEA based on ESR1 (Hsa)
- gja4: implicated via orthology, IEA based on GJA4 (Hsa)
- brinp3b: implicated via orthology, IEA based on BRINP3 (Hsa)
- irs1: implicated via orthology, IEA based on IRS1 (Hsa)
- ogg1: implicated via orthology, IEA based on OGG1 (Hsa)
- her13: marker via orthology, IEA based on HES6 (Hsa)
- pon1: implicated via orthology, IEA based on PON1 (Hsa)
- mir196c (microRNA 196c): implicated via orthology, IEA based on MIR196A2 (Hsa)
- clu (clusterin): marker via orthology, IEA based on CLU (Hsa)
- ddah1: implicated via orthology, IEA based on DDAH1 (Hsa)
- abcc6b.2: implicated via orthology, IEA based on ABCC6 (Hsa)
- gck: implicated via orthology, IEA based on GCK (Hsa)
- tnni2a.2: marker via orthology, IEA based on TNNI3 (Hsa)
- tek: marker via orthology, IEA based on TEK (Hsa)
- tnni2a.1: marker via orthology, IEA based on TNNI3 (Hsa)
- ttn.2: marker via orthology, IEA based on TTN (Hsa)
- fgb: implicated via orthology, IEA based on FGB (Hsa)
- mir146a: implicated via orthology, IEA based on MIR146A (Hsa) | marker via orthology, IEA based on MIR146A (Hsa)
- lum (lumican): implicated via orthology, IEA based on LUM (Hsa)
- ahsgb: implicated via orthology, IEA based on AHSG (Hsa)
- nampt1: marker via orthology, IEA based on NAMPT (Hsa)
- serpina1: marker via orthology, IEA based on SERPINA1 (Hsa)
- ptpn22 (protein tyrosine phosphatase non-receptor type 22): implicated via orthology, IEA based on PTPN22 (Hsa)
- pnpla3: implicated via orthology, IEA based on PNPLA3 (Hsa)
- pappab (pregnancy-associated plasma protein A, pappalysin 1b): marker via orthology, IEA based on PAPPA (Hsa)
- nod2 (nucleotide-binding oligomerization domain containing 2): implicated via orthology, IEA based on NOD2 (Hsa)
- abcc6a: implicated via orthology, IEA based on ABCC6 (Hsa)
- rorab: marker via orthology, IEA based on RORA (Hsa)
- pparab: implicated via orthology, IEA based on PPARA (Hsa)
- adipoqb (adiponectin, C1Q and collagen domain containing, b): implicated via orthology, IEA based on ADIPOQ (Hsa) | marker via orthology, IEA based on ADIPOQ (Hsa)
- il1rl1: implicated via orthology, IEA based on IL1RL1 (Hsa)
- hspd1: implicated via orthology, IEA based on HSPD1 (Hsa)
- serpinf2b: marker via orthology, IEA based on SERPINF2 (Hsa)
- sele: implicated via orthology, IEA based on SELE (Hsa)
- mhc1zja: implicated via orthology, IEA based on HFE (Hsa)
- nos2b: implicated via orthology, IEA based on NOS2 (Hsa) | marker via orthology, IEA based on NOS2 (Hsa)
- crp3 (C-reactive protein 3): marker via orthology, IEA based on CRP (Hsa)
- gpx1a (glutathione peroxidase 1a): marker via orthology, IEA based on GPX1 (Hsa)
- mthfr: implicated via orthology, IEA based on MTHFR (Hsa)
- ece1: implicated via orthology, IEA based on ECE1 (Hsa)
- edn1: marker via orthology, IEA based on EDN1 (Hsa) | implicated via orthology, IEA based on Edn1 (Rno); IEA based on EDN1 (Hsa)
- vim: marker via orthology, IEA based on VIM (Hsa)

Disease: coronary artery disease
An artery disease that is characterized by plaque building up along the inner walls of the arteries of the heart resulting in a narrowing of the arteries and a reduced blood supply to the cardiac muscles.
Identifier: DOID:3393
Synonyms: coronary arteriosclerosis; Coronary Artery Diseases; CORONARY ARTERY DISORDER; Coronary Atherosclerosis; Ischemic Heart Disease; myocardial ischemia
Parent terms: is a artery disease; is a arteriosclerosis; is a Coronary Disease
Child terms with annotated genes: coronary artery vasospasm (1); coronary stenosis (37); myocardial infarction (525); intermediate coronary syndrome (39)
